Norwegian salmonid alphavirus: curated Gene Ontology annotations
Source: UniProt-GOA
Evidence codes: ISS sequence or structural similarity

host cell Golgi apparatus (cellular component, GO:0044177)
- Q53AM4 (Structural polyprotein): located in, ISS

host cell cytoplasm (cellular component, GO:0030430)
- Q53AM4: located in, ISS

host cell endoplasmic reticulum (cellular component, GO:0044165)
- Q53AM4: located in, ISS

host cell nucleus (cellular component, GO:0042025)
- Q53AM4: located in, ISS

host cell plasma membrane (cellular component, GO:0020002)
- Q53AM4: located in, ISS

virion membrane (cellular component, GO:0055036)
- Q53AM4: located in, ISS
